GO term: negative regulation of lipase activity
Species: Rattus norvegicus
Database: Gene Ontology annotations
Description: Any process that decreases the frequency, rate or extent of lipase activity, the hydrolysis of a lipid or phospholipid.
Identifier: GO:0060192
Parent terms: is a negative regulation of hydrolase activity
Aspect: biological process
Evidence codes: ISS sequence or structural similarity

Genes annotated directly (1):
- Plin5 (perilipin 5): involved in, ISS
